GO term: regulation of activin receptor signaling pathway
Species: Bos taurus
Database: Gene Ontology annotations
Description: Any process that modulates the frequency, rate or extent of the activity of any activin receptor signaling pathway.
Identifier: GO:0032925
Synonyms: regulation of activin receptor signalling pathway
Parent terms: is a regulation of transmembrane receptor protein serine/threonine kinase signaling pathway
Regulates: regulates activin receptor signaling pathway
Child terms with annotated genes: negative regulation of activin receptor signaling pathway (7); positive regulation of activin receptor signaling pathway (2); regulation of nodal signaling pathway (1)
Aspect: biological process
Evidence codes: ISA sequence alignment

Genes annotated directly (1):
- FKBP1A (FKBP prolyl isomerase 1A): involved in, ISA PMID:11341768

Further genes annotated to more specific terms (9):
- ACVR1B (activin A receptor type 1B)
- CER1 (cerberus 1, DAN family BMP antagonist)
- CSNK2B (casein kinase 2 beta)
- FST (follistatin)
- FSTL3 (follistatin like 3)
- INHA (inhibin subunit alpha)
- INHBA (inhibin subunit beta A)
- LEMD3 (LEM domain containing 3)
- SMAD7 (SMAD family member 7)
